Organism: Homo sapiens
Source: Harmonizome dataset GEO Signatures of Differentially Expressed Genes for Diseases
Set type: disease perturbation
Association: gene-disease associations by differential expression of gene following disease perturbation
Measurement: gene expression by microarray

Increased expression (300):
LMOD3, SLC30A9, MIAT, SNX27, SRP54, PSMC6, GAS1, COX7B, CCDC50, LAMP2, RPP14, PSMD12, EPB41L5, DELE1, PPP1R11, CUEDC2, MAN2A2, FGFRL1, ZFPM2, SIDT2, TOMM70, GDF9, ERN2, ZFTRAF1, PHKB,
PCBP2, LOC646214, LOC100506405, IMMP1L, BAG2, LYNX1, ABCA2, DCUN1D1, SERINC1, PHF10, ASB8, LRCH1, OS9, MMADHC, HEXIM1, FEZ2, NCOA3, SLC16A10, TOMM5, KGD4, KLHL27, ZNF334, MRPS35, MRPL54, COQ6,
CFHR5, C8orf82, ANXA2, IDI1, MIMS2, ZCRB1, ACYP2, CCDC138, NFE2L1, DNM2, LYRM1, DEXI, R3HDML, UBP1, MAPK11, MRPS25, VCP, SSBP2, ZNF281, SLC1A1, SNTB2, PPID, SH3GLB1, PHKG1, CD93,
NQO2, LOC100505878, MOSPD1, SHISA4, CNKSR1, ATP5MC3, LINC00667, AURKAIP1, DUS1L, MERTK, RAB26, PLXDC1, CHMP3, RGN, DHX29, ABCF3, HLA-F-AS1, GMPR, SUPV3L1, TMEM140, GTF2F2, ODF4, PDE4C, LAMTOR1, KCMF1,
PTER, CD55, CARD19, TRMT10C, GCSH, MGAT3, NOL3, DESI1, FAM53C, KLHDC8B, CDK2AP1, PDF, CBX3, FBRSL1, NXPE4, BCORL1, CD274, LEPROT, CPOX, DNAJC19, ZNF789, FRY, SKIC3, UBE2F, GRN,
TNNI3, FBLIM1, LHX6, TM9SF4, OR1A2, IFT56, MAP2K4, TAOK2, TMEM126B, ANKMY2, WIPI1, PTCD3, PITX2, PDRG1, CASQ1, TMEM47, TSPO, CEP290, CBLL1, POLR3GL, DLD, SOCS4, OST4, ZRANB3, GNG5,
SMYD1, MCL1, FGF13, LMO1, UBE2B, KCTD9, RNF10, MSRB3, NLK, GMPPB, OMG, NTAN1, FAM131C, TCIM, TMEM169, SYPL1, FCRL4, DYNC1H1, TOB1, PLCD4, NEURL2, FUT4, FPGS, PSMC2, NPB,
DDIT3, NFKBIZ, SHISA2, LAPTM4A, SCML1, FAM182B, HOXC6, WDR53, CETN3, TCP10L, WWP1, EPHB1, ZNF491, CARD10, ZNF22-AS1, UBAP2, TRAPPC9, CCDC25, AP3S2, AGTPBP1, NIPSNAP2, NDUFC1, THRB, ARRDC3, TEAD4,
NUTF2, NEMF, PRKAG1, TIGD5, COX11, MRPL24, SLC46A3, COASY, DNMBP, ATOSA, TP53INP2, TPMT, UGGT1, TMEM60, WASHC2A, SPEF2, CCT8L2, SOD1, RAD23B, DOCK1, LRRC2, DNTTIP2, AP4S1, CCDC124, BTBD7,
INPP5B, LIMK1, PARVB, ATP5MC1, DNAH2, SNAPIN, LOC401522, KCTD20, MRPS7, LNPK, FASTKD5, ZFX, BOLA1, TINF2, CUTA, ADGRE5, PEPD, IL23R, PTTG2, GRSF1, HLTF, ANAPC15, PIEZO1, RSU1, NDUFB8,
USP38, FKBP9, STARD6, C1D, PXMP2, ZMYM5, STK25, C4orf54, USP53, BCLAF3, NOX1, UBFD1, C1orf54, ORC2, LOC642620, KAT2B, CRADD, RSPH10B2, CWC15, U2AF2, ZYG11B, PKD1, RAB4B, EIF4G3, LOC643072,
ARL17A, ATG12, LRPPRC, GBF1, PM20D1, SSR3, RBBP9, BLOC1S2, LAP3, HINT1, ABCC10, OSGIN1, TSG101, GOLGA3, CERS6, CDC42EP4, LOC100506368, CKB, SLC2A5, HEBP2, UFD1, HTR6, C15orf40, CRYGA, PRMT2IP

Decreased expression (300):
MOSMO, FGF1, NFATC3, DDX23, IQGAP1, MSL3, COX7A2L, JMJD8, MSANTD4, MAL, RPS6, LOC728061, USP1, FAM222A-AS1, SLC35E2A, RAB40C, MDM4, SMYD2, WDR3, RREB1, ANXA7, C4A, SET, RBPJ, FBL,
ROCK1, HLA-DPA2, MOK, NFXL1, TMPRSS2, BCAP31, GEMIN6, PTCSC1, MBNL2, AMMECR1L, GPX2, PDXK, CUL3, HPX, DNAJA2, MCTP1, TPI1, KIF1B, ELP5, HAUS2, SLC29A2, CD63, RPL8, SPRN, DPH5,
PTPRM, HS6ST1, ECHDC3, SPCS3, TMEM183A, ZNF248, PSG11, RAB1A, MTNAP1, SYT7, DNAJB11, TAS2R3, RPS3, AQR, SEC11A, POLE3, CLIC5, DIO2-AS1, CAPN3, LINC00452, PMF1, XIRP2, MB21D2, KDM1A, SFPQ,
TFB1M, DPY19L1, OR10D1P, CAPN2, STIM2, CRTAP, YIPF2, ZNF207, LOC494150, FOLH1, SNRK, DNAH1, LOC728690, RPL12, ILF3, MEA1, IQCN, TMEM50B, ZNF346, TTC13, LCN12, C1ORF134, FLYWCH1, R3HDM2, USP47,
C1QTNF7, TRAFD1, DHX9, RAB18, CCNDBP1, ABHD16B, RPL6, PHF23, STAM, CACNG7, C17orf58, UNC50, RRM1, LOC646588, CRYBG3, TAOK1, RASSF7, TNRC6B, GSTA4, RPS8, ZBED11, DNAJA3, CAMLG, TRIM14, NOA1,
RPS7, SRSF12, NAP1L2, AGAP4, RS1, LOC285147, EIF4E3, MAD2L2, RNASEH1, URI1, PFKFB2, ZNF473, RPL14, ZNF333, SMAD1, NME5, SF3B2, FAU, RBM15B, RBM15, TTC3, CDC5L, DCX, IGIP, TMEM175,
RPL4, NOLC1, RPL24, SLC24A1, ANTKMT, TLNRD1, SYNPR-AS1, SDR39U1, PIKFYVE, PAPOLA, STK4, RGL1, SOX6, RPL28, IRF6, NFS1, CABLES1, PFKM, ADAMTS9, PSG7, EIF3E, BMS1, QARS, ANKRD13C, CENATAC,
MTPAP, AGBL2, SLC1A7, HCCS, RBMS2, CDC50A, GPHN, EIF3H, TRAK2, ST13, NEB, ANTXR2, RBBP6, RPS28, MMP24, MARVELD2, CALU, PRKACA, TMCC2, RPS4X, FLRT2, MED9, FCGBP, ADAM1A, IL17RE,
SLC11A2, CA12, NTRK3, ZNF45, ANKRD10, PRKAR2A, ATP1A1, TIPRL, N4BP2L2, DYNLT3, SOX30, BCAP29, RPL23AP32, FAF1, RASAL2, MED1, CSNK1G3, FCF1, CYB561D1, MRFAP1L1, STOX2, TRPC7, ALKBH2, CDKL1, SH3KBP1,
CHD1, TRIM55, APMAP, ASB7, ADARB2-AS1, PHF24, STMN3, MT3, NRAS, STAT5B, WDR38, VPS72, TTLL11, UGDH, TM7SF3, KIF5B, IRGC, FAM90A1, TOMM40, VTI1A, CMC1, GRM1, NPHP3, TRPM7, ZNF532,
SLC4A1AP, PGAM1, NLRP14, KDELR2, ASH1L, GAS7, C11orf96, GOLGA5, SPTBN1, RPL37, HEATR5A, NR3C1, DOK5, DNMT3L, GPR162, SEH1L, NUP205, ORC6, USO1, ENO4, MYO5C, NAPEPLD, SRSF10, C2orf72, ZBED5,
PKM, SNW1, OLA1, PDS5B, INPP5K, TSPY1, INTS4P1, HERC4, DHX15, CNKSR2, RPS11, KLHL15, PRRC1, DCPS, RNPS1, ASTL, PTMA, HMGN4, STK26, EEA1, SPIN2B, TPM3, NUP58, SUGP2, WWOX

Set: Obesity_Muscle - Striated (Skeletal) (MMHCC)_GSE5109
Study: GSE5109
Link: http://www.ncbi.nlm.nih.gov/geo/query/acc.cgi?acc=GSE5109
